Transcription factor: ZFHX3 (zinc finger homeobox 3)
Species: Homo sapiens
Database: ChEA3 tissue library, breast
Content: genes co-expressed with the factor in samples of this tissue

Co-expressed genes (300):
TSPAN7, STUM, SKOR2, REPS2, ZNF354B, HS3ST4, SP8, PGAP1, NPM1P40, ANKRD30BL, S1PR2, FOXF2, SPG7, TRAJ8, TRAJ39, SIAE, PTCH2, OAZ2, AC096921.2, BTBD9, RP11-11N6.1, TTI2, RP11-813P10.1, RP11-322D14.1, TRAJ25,
CNOT6L, AC010970.2, TRAJ22, TTC39CP1, NOVA2, FEZF2, DISP2, TRAJ33, TRAJ16, RNY4P13, RP11-317B3.2, TMEM107, HEPACAM, MICA, RP13-24G8.2, RP11-277I20.2, AC006445.1, TRAJ20, BMP8B, DPPA4, RP11-216P6.2, EFNA5, ZDHHC4P1, TRAJ17, AC079199.2,
LRTM1, F8A2, RP11-440E5.1, RP11-47A17.2, SHMT1P1, GSG1L, RP11-402L5.2, TAS2R13, LCOR, CD47, SNX2P2, PTTG1P1, SMG1P4, ATP6V1G1P6, MINAR2, AC004945.1, RIC8B, ST8SIA1, TRIM38, CSKMT, FCGR2C, TRAJ34, IFI44L, AC008914.1, RP11-797J4.1,
NDUFA8P1, MDN1, NDUFA3P2, DCUN1D3, RP11-829H16.5, ABHD17AP3, RP11-686D22.10, TMEM14EP, BCDIN3D, RNF150, CTA-298G8.2, RP11-363I22.3, GOLGA3, TTLL5, SLC13A5, GPR85, RNASEH2B, SMG1P3, NOXO1, PAK3, CNKSR2, DPRXP3, NT5C1B-RDH14, SACK1A, AKR7A2P1,
HECTD4, SRSF6, WDR74, FOXL1, ANO4, UBTFL9, MYOG, MTHFD2P1, SNORC, ZNF462, TRAJ53, RP11-20L24.1, HRNR, TRAJ3, SLX4IP, PPM1N, CCBE1, TRAJ42, ENOX1, WNT3, FLNC, TRAJ43, SH3BP2, EFR3B, H4C13,
DEFB1, TIAL1, FMR1, AGKP1, STK33P1, DIP2C-AS1, NMTRQ-TTG12-1, GSTM3P2, OR8B5P, IGFL1, STAG2, IGKV2-29, NEURL3, RPGRIP1, FOXI1, RP1-315G1.1, SMG1P1, SCUBE1, SRD5A3P1, TIMM50, FDPSP7, AC067945.3, RP11-927P21.7, VENTXP6, CTHRC1P1,
TRAJ10, NLRC5, TOX4, TMEM238, TSEN15P2, AC002553.4, AC159540.14, TRAJ48, ZNF638, FAM110B, FOXK1, RP5-1115A15.2, LRRC37A, RP11-113I24.1, FAM76A, CH17-232I21.1, ATP5MGP6, H2BC3, RP11-325E14.5, GSTT4, RP11-170N16.2, RELN, NCMAP, RP11-584P21.4, NUDT19P3,
TRAJ32, SOSTDC1, PDGFA, ESRRAP1, NHLRC2, CELF4, TRAJ41, RPTN, CIITA, ATM, ZNF527, TTC39C, GDPGP1, AC003002.4, HSPE1P18, ZNF407, ERCC4, POU5F1P5, RP11-384A12.1, FABP5P3, CRABP1, RPS20P31, KRT18P31, WFDC2, POU3F3,
GABBR2, TRAPPC12, RP5-979D14.1, MEX3D, AC007204.3, RP11-1070A24.1, PDLIM2, TAF1D, TAS2R64P, SENP2, TIGD1, RP11-443F16.1, SDC3, GVINP1, SYT14, CTD-2369P2.10, CA3, TMEM213, TRAJ5, AC007919.19, RP11-43P5.1, COLEC12, OR2A4, GBP5, AC110602.1,
PI3, PCNX2, RP11-17E4.1, AGAP1, RP11-351O1.4, RPL6P12, ATAD3C, TEX101, TRAJ31, DOCK7, RP1-223H12.5, PCDHGB9P, TRIM72, RGPD5, NF2, ZSWIM1, CEP295NL, BBLN, RPL12P20, TRO, IGHJ3P, IL34, HAUS1P1, AC007283.4, MARCKSL1P1,
RP4-687K1.2, AC009299.5, TRAJ4, CDC42EP5, GRM3, RP11-174C7.3, RAD54L2, RP11-324F21.1, RP11-428O23.1, MYO9A, PTGIR, TRAJ51, LIMD1, PHB1P15, CLDN11, GCHFR, KB-1589B1.4, CXXC4, RP11-532F6.2, LOXL4, SCN9A, MIX23P3, BLTP3A, EPG5, SNRPCP4,
GS1-309P15.3, PRDX3P4, TNFRSF13C, ARID1B, AC008171.1, AC208162.1, AC225828.1, AC254847.1, H4C1, ATP6V1G3, NPTX1, PCDH8, MEIS2, TRAJ38, C17orf78, RP11-710N8.3, ZBTB20, MAGED4, KLK10, RP11-216N14.5, NCALD, AC004980.7, RP11-1060J15.3, CFTR, SLC30A7
